amyotrophic lateral sclerosis type 16
Saccharomyces cerevisiae S288C, Alliance of Genome Resources disease annotations

An amyotrophic lateral sclerosis that has material basis in mutation in the SIGMAR1 gene (SETX) on chromosome 9.

Identifier: DOID:0060207
Synonyms: ALS16; amyotrophic lateral sclerosis 16; amyotrophic lateral sclerosis 16, juvenile
Parent terms: is a amyotrophic lateral sclerosis
Evidence codes: IEA electronic annotation; ISS sequence or structural similarity

Associated genes (1):
- ERG2 (C-8 sterol isomerase ERG2): implicated via orthology, IEA based on SIGMAR1 (Hsa) | implicated, ISS based on SIGMAR1 (Hsa) PMID:37509182
